# N4-(beta-N-acetylglucosaminyl)-L-asparaginase activity

Organism: Arabidopsis thaliana
Source: Gene Ontology annotations
Aspect: molecular function
Evidence codes: IBA biological aspect of ancestor; IEA electronic annotation

Catalysis of the reaction: N(4)-(beta-N-acetyl-D-glucosaminyl)-L-asparagine + H2O = N-acetyl-beta-D-glucosaminylamine + L-aspartate + H+.

Genes annotated directly (1):
- AT5G61540 (N-terminal nucleophile aminohydrolases (Ntn hydrolases) superfamily protein): enables, IBA; IEA

Identifier: GO:0003948
Parent terms: is a hydrolase activity, acting on carbon-nitrogen (but not peptide) bonds, in linear amides
